Organism: Mus musculus
Source: CellMarker 2.0
Tissue: Artery
Condition: Aortic Aneurysm

Marker genes (5):
- Mylh11: experiment (PMID 32698686)
- Myl9 (myosin, light polypeptide 9, regulatory): experiment (PMID 32698686)
- Acta2 (actin alpha 2, smooth muscle, aorta): experiment (PMID 32698686)
- Tagln (transgelin): experiment (PMID 32698686)
- Tpm2 (tropomyosin 2, beta): experiment (PMID 32698686)

Cell type: Smooth muscle cell, Artery, Aortic Aneurysm
Cell Ontology: CL:0000192
Papers: Single-Cell Transcriptomic Profiling of Vascular Smooth Muscle Cell Phenotype Modulation in Marfan Syndrome Aortic Aneurysm. Arteriosclerosis, thrombosis, and vascular biology 2020 (PMID 32698686)
